Organism: Homo sapiens
Source: Rat Genome Database disease ontology annotations
Evidence codes: EXP inferred from experiment; IAGP association of genotype and phenotype; ISS sequence or structural similarity

Genes annotated directly (1):
- TWNK (twinkle mtDNA helicase): EXP from CTD; IAGP from ClinVar; IAGP from OMIM; 14 more

Disease: autosomal dominant progressive external ophthalmoplegia with mitochondrial DNA deletions 3
A chronic progressive external ophthalmoplegia that has material basis in heterozygous mutation in the TWNK gene on chromosome 10q24.31.
Identifier: DOID:0111520
Synonyms: PEOA3; progressive external ophthalmoplegia, autosomal dominant 3
Parent terms: is a autosomal dominant disease; is a chronic progressive external ophthalmoplegia
